# FMN reductase (NADH) activity

Organism: Bos taurus
Source: Gene Ontology annotations
Aspect: molecular function
Evidence codes: IEA electronic annotation; ISS sequence or structural similarity

Catalysis of the reaction: FMNH2 + NAD+ = FMN + NADH + 2 H+.

Genes annotated directly (1):
- BLVRB (biliverdin reductase B): enables, ISS; IEA

Identifier: GO:0052874
Synonyms: NADH dehydrogenase (FMN) activity
Parent terms: is a FMN reductase [NAD(P)H] activity
